GO term: high-affinity L-histidine transmembrane transporter activity
Species: Escherichia coli K-12
Database: Gene Ontology annotations
Description: Enables the transfer of L-histidine from one side of a membrane to the other. L-histidine is 2-amino-3-(1H-imidazol-4-yl)propanoic acid. In high-affinity transport the transporter is able to bind the solute even if it is only present at very low concentrations.
Identifier: GO:0005291
Synonyms: high affinity L-histidine transmembrane transporter activity
Parent terms: is a high-affinity basic amino acid transmembrane transporter activity; is a L-histidine transmembrane transporter activity
Aspect: molecular function
Evidence codes: NAS non-traceable author statement; TAS traceable author statement

Genes annotated directly (2):
- hisP (lysine/arginine/ornithine ABC transporter/histidine ABC transporter, ATP binding subunit): enables, TAS PMID:6449635
- hisQ (lysine/arginine/ornithine ABC transporter/histidine ABC transporter, membrane subunit HisQ): enables, TAS PMID:6449635

Complexes and other annotated entities (2):
- Histidine ABC transporter complex: enables, NAS PMID:8995374
- Polar amino acid ABC transporter complex: enables, NAS PMID:8801422
